Organism: Homo sapiens
Source: GenCC gene-disease validity submissions

Genes (1):
- ERG (ETS transcription factor ERG): limited (autosomal dominant, Ambry Genetics)

Disease: lymphatic malformation 14
Identifier: MONDO:0957954
